# white sponge nevus 1

Organism: Rattus norvegicus
Source: Alliance of Genome Resources disease annotations
Evidence codes: IEA electronic annotation

A white sponge nevus that has material basis in heterozygous mutation in the keratin-4 gene (KRT4) on chromosome 12q13.

Associated genes (1):
- Krt4 (keratin 4): implicated via orthology, IEA based on KRT4 (Hsa)

Identifier: DOID:0081287
Synonyms: KRT4-RELATED DISORDER; WSN1
Parent terms: is a white sponge nevus; is a autosomal dominant disease
